# ZNF613 (zinc finger protein 613)

Organism: Homo sapiens
Source: ChEA3 tissue library, hematopoietic
Content: genes co-expressed with the factor in samples of this tissue

Co-expressed genes (300):
TAAR5, TBCAP2, RP11-147L13.7, OR4C13, LINC00328-2P, RP11-241I20.5, RPS15AP16, C17orf75, OR4C9P, LIPT2, CTC-571O20.1, PROSER1, RP11-575C1.1, RP11-322L17.1, CCDC163, NBPF5P, RP11-514P8.7, H4C15, ETNK1, ZNF736P1Y, CDC27P3, TOP2B, WDR88, AP000357.4, ZNF80,
ELOCP31, CDC73, AHSA2P, DCAF5, CTBP2P7, PIK3AP1, CTBP2P8, BX004987.1, ZNF678, CCR10, PSMC1P8, CTD-3145H4.1, RP11-206F17.2, SLC39A10, RNFT2, ARHGAP32, PCDHB18P, ARL14EP, RP11-259P15.3, MTND2P40, MCFD2P1, ZNF260, RASA4DP, AP3M2, RPL31P28,
DCUN1D4, CTBP2, CTC-448F2.3, CDC27P2, PDPR, NEMP2, RP11-5G18.2, CABP7, PCDHB19P, RPL7P25, AKAP12, ELMOD2, CAB39, HLA-DRB2, HNRNPA1P71, SNHG33, TMEM78, ELOCP2, TDH, RPL7P53, AC092798.2, NPIPB6, SUMO2P20, WNK4, RP11-1365D11.1,
RP11-268I9.1, METTL16, RP11-475I24.9, TBL1XR1, E2F2, ZNF826P, C6orf163, RP3-348I23.3, RP11-104G3.2, RPGRIP1L, MBNL2, TBC1D23, KY, RNF43, UBXN7, KIAA1586, SURF2, RP11-166B2.1, FRG1, NPIPB9, PHKB, RP11-638I2.10, ARHGEF4, HTR2B, APOF,
ATP1B4, SHLD2P2, WIPI2, FXYD3, EI24, RALGPS2, PTCHD3P2, AC002056.3, ANKRD10, ADAMTS7P4, PHF14, PPP1R37, HNRNPCP3, RAB21, RP11-1023L17.1, CTD-2026D20.3, TMEM134, TERF1P4, RP11-863K10.4, PPIAL4D, MOGAT3, SV2C, SLC9A7P1, DDX25, NPFFR2,
UNKL, AC105339.1, CD99P1, FRMPD3, AC024560.3, ANKRA2, EDEM1, DNTT, AL353898.1, HSPE1P10, PRSS40A, KIAA1210, RPLP0P2, RHEBP1, HAP1, TIMCCP1, EEF1E1-BLOC1S5, ZNF382, FRMPD1, TUNAR, LAMB4, PBX3, LRRC37A7P, OR5AP2, RP11-382D8.5,
RNF113B, ASGR1, PSG5, CIBAR1P2, FAM151B, SVBP, ABC7-42404400C24.1, CXADRP3, TADA1, P2RX5-TAX1BP3, OR7E94P, XXYLT1, RPL30P14, ENTREP3, ZNF761, ZNF738, KCNJ16, TMC1, SMG8, RP11-3D23.1, DOCK11P1, AGBL4, NECAB1, MAPK8IP2, WBP2NL,
EFHC1, STN1, AC127070.1, RP11-24H1.1, SERHL2, AC012513.4, SLC29A4, ODR4, MOCOS, GLS, PABPC1P6, TMPRSS2, FBXL2, AL356289.1, CTD-2501B8.5, PLXDC1, PGM2L1, IQCF3, HES2, NPFFR1, CDKL1, FAM186A, DET1, UBE2NL, LY6K,
HFE, AOX2P, TCF23, FAM180B, RP11-745A24.2, SLC7A9, ZFP69, HMGB1P42, RP11-1016B18.1, SYT17, POLR1A, DGCR5, ILDR1, HNRNPCP4, CCDC40, CELA2A, KIR3DX1, RP11-409K15.1, ZNF716, PEX13, CTC-429P9.4, GIN1, PPP1R10, DENND2A, GALNT16,
PIGU, LMF1, SSTR2, AC074019.2, ACP1, MN1, EFCAB5, RP11-190C22.1, FHAD1, RP11-15G8.1, ELF5, RP11-420A21.1, LUZP2, POFUT4, ANKRD46, SLC25A42, RP3-449O17.1, NMNAT1, ATP6V0D2, IFNAR1, SLC19A4P, ARHGEF33, GULP1, FAM9B, ATP6V1A,
C4BPA, RFTN2, FRMPD2, OR7D2, GPR3, INPP5E, KLHL26, MESP2, MKKS, LASP1NB, HERC2P5, SMIM11B, RWDD2A, GAPDHP47, HERC6, SCIN, ELAC1, MPPED2, HNRNPCP2, PLPP2, LGSN, KLC3, PYCR3, RARRES1, HERC2P4,
NPIPB15, SEPTIN4, SLF1, PKIG, RNF115, YWHAQP5, TSLIG3C, LRRC56, SCRG1, ZNF101, HSD3BP3, RP11-436P7.2, ABCD4, ZCCHC7, MED17, AC068044.1, MAPK13, RND1, PRSS27, UBE2L4, SUSD3, ADAMTS16, CRB1, POPDC1, PGK1P2
